# DG(18:3n6/0:0/20:4n3)

Organism: Homo sapiens
Source: Harmonizome dataset HMDB Metabolites of Enzymes
Set type: metabolite
Association: protein-metabolite associations by manual literature curation
Measurement: association by literature curation

Genes (108):
- AGK (acylglycerol kinase)
- AKAP13 (A-kinase anchoring protein 13)
- ARAF (A-Raf proto-oncogene, serine/threonine kinase)
- ARHGAP29 (Rho GTPase activating protein 29)
- ARHGAP45 (Rho GTPase activating protein 45)
- ARHGEF2 (Rho/Rac guanine nucleotide exchange factor 2)
- ARHGEF28 (Rho guanine nucleotide exchange factor 28)
- AWAT1 (acyl-CoA wax alcohol acyltransferase 1)
- AWAT2 (acyl-CoA wax alcohol acyltransferase 2)
- BRAF (B-Raf proto-oncogene, serine/threonine kinase)
- CDC42BPA (CDC42 binding protein kinase alpha)
- CDC42BPB (CDC42 binding protein kinase beta)
- CDC42BPG (CDC42 binding protein kinase gamma)
- CDIPT (CDP-diacylglycerol--inositol 3-phosphatidyltransferase)
- CDS1 (CDP-diacylglycerol synthase 1)
- CDS2 (CDP-diacylglycerol synthase 2)
- CEL (carboxyl ester lipase)
- CHPT1 (choline phosphotransferase 1)
- CIT (citron rho-interacting serine/threonine kinase)
- DAGLA (diacylglycerol lipase alpha)
- DAGLB (diacylglycerol lipase beta)
- DEF8 (differentially expressed in FDCP 8 homolog)
- DGAT1 (diacylglycerol O-acyltransferase 1)
- DGAT2 (diacylglycerol O-acyltransferase 2)
- DGAT2L6 (diacylglycerol O-acyltransferase 2 like 6)
- DGKA (diacylglycerol kinase alpha)
- DGKB (diacylglycerol kinase beta)
- DGKD (diacylglycerol kinase delta)
- DGKE (diacylglycerol kinase epsilon)
- DGKG (diacylglycerol kinase gamma)
- DGKH (diacylglycerol kinase eta)
- DGKI (diacylglycerol kinase iota)
- DGKK (diacylglycerol kinase kappa)
- DGKQ (diacylglycerol kinase theta)
- GAL3ST1 (galactose-3-O-sulfotransferase 1)
- GMIP (GEM interacting protein)
- KSR1 (kinase suppressor of ras 1)
- KSR2 (kinase suppressor of ras 2)
- LIPC (lipase C, hepatic type)
- LIPE (lipase E, hormone sensitive type)
- LIPF (lipase F, gastric type)
- LIPG (lipase G, endothelial type)
- LPL (lipoprotein lipase)
- MOGAT1 (monoacylglycerol O-acyltransferase 1)
- MOGAT2 (monoacylglycerol O-acyltransferase 2)
- MOGAT3 (monoacylglycerol O-acyltransferase 3)
- MYO9B (myosin IXB)
- PCYT1A (phosphate cytidylyltransferase 1A, choline)
- PGS1 (phosphatidylglycerophosphate synthase 1)
- PITPNM1 (phosphatidylinositol transfer protein membrane associated 1)
- PLCB1 (phospholipase C beta 1)
- PLCB2 (phospholipase C beta 2)
- PLCB3 (phospholipase C beta 3)
- PLCB4 (phospholipase C beta 4)
- PLCD1 (phospholipase C delta 1)
- PLCD3 (phospholipase C delta 3)
- PLCD4 (phospholipase C delta 4)
- PLCE1 (phospholipase C epsilon 1)
- PLCG1 (phospholipase C gamma 1)
- PLCG2 (phospholipase C gamma 2)
- PLCH1 (phospholipase C eta 1)
- PLCH2 (phospholipase C eta 2)
- PLCZ1 (phospholipase C zeta 1)
- PLEKHM1 (pleckstrin homology and RUN domain containing M1)
- PLEKHM3 (pleckstrin homology domain containing M3)
- PLPP1 (phospholipid phosphatase 1)
- PLPP2 (phospholipid phosphatase 2)
- PLPP3 (phospholipid phosphatase 3)
- PNLIP (pancreatic lipase)
- PNLIPRP1 (pancreatic lipase related protein 1)
- PNLIPRP2 (pancreatic lipase related protein 2 (gene/pseudogene))
- PNLIPRP3 (pancreatic lipase related protein 3)
- PNPLA2 (patatin like domain 2, triacylglycerol lipase)
- PNPLA3 (patatin like domain 3, 1-acylglycerol-3-phosphate O-acyltransferase)
- PNPLA4 (patatin like domain 4, phospholipase and triacylglycerol lipase)
- PRKCA (protein kinase C alpha)
- PRKCB (protein kinase C beta)
- PRKCD (protein kinase C delta)
- PRKCE (protein kinase C epsilon)
- PRKCG (protein kinase C gamma)
- PRKCH (protein kinase C eta)
- PRKCI (protein kinase C iota)
- PRKCQ (protein kinase C theta)
- PRKCZ (protein kinase C zeta)
- PRKD1 (protein kinase D1)
- PRKD2 (protein kinase D2)
- PRKD3 (protein kinase D3)
- RAF1 (Raf-1 proto-oncogene, serine/threonine kinase)
- RAPGEF2 (Rap guanine nucleotide exchange factor 2)
- RASGRP1 (RAS guanyl releasing protein 1)
- RASGRP2 (RAS guanyl releasing protein 2)
- RASGRP4 (RAS guanyl releasing protein 4)
- RASSF1 (Ras association domain family member 1)
- ROCK1 (Rho associated coiled-coil containing protein kinase 1)
- ROCK2 (Rho associated coiled-coil containing protein kinase 2)
- SGMS1 (sphingomyelin synthase 1)
- SGMS2 (sphingomyelin synthase 2)
- SLC27A1 (solute carrier family 27 member 1)
- STAC3 (SH3 and cysteine rich domain 3)
- TNS2 (tensin 2)
- TRPC3 (transient receptor potential cation channel subfamily C member 3)
- TRPC6 (transient receptor potential cation channel subfamily C member 6)
- TRPC7 (transient receptor potential cation channel subfamily C member 7)
- UNC13A (unc-13 homolog A)
- UNC13B (unc-13 homolog B)
- UNC13C (unc-13 homolog C)
- VAV2 (vav guanine nucleotide exchange factor 2)
- VAV3 (vav guanine nucleotide exchange factor 3)

Link: http://www.hmdb.ca/metabolites/HMDB56305
